Organism: Canis lupus familiaris
Source: Gene Ontology annotations
Aspect: molecular function
Evidence codes: IBA biological aspect of ancestor; IEA electronic annotation

Genes annotated directly (1):
- BGLAP (bone gamma-carboxyglutamate protein): enables, IBA; IEA

GO term: hydroxyapatite binding
Binding to hydroxyapatite, the calcium phosphate mineral of formula Ca10(PO4)6(OH)2 found both in rocks of nonorganic origin and as a component of bone and dentin.
Identifier: GO:0046848
Synonyms: hydroxylapatite binding
Parent terms: is a small molecule binding
